# Intracranial Subdural Hematoma

Organism: Homo sapiens
Source: Rat Genome Database disease ontology annotations
Evidence codes: ISO sequence orthology

Accumulation of blood in the SUBDURAL SPACE over the CEREBRAL HEMISPHERE.

Genes annotated directly (3):
- GP6 (glycoprotein VI platelet): exacerbates, ISO PMID:21258336
- MDM2 (MDM2 proto-oncogene): treatment, ISO PMID:34334113
- ZEB2 (zinc finger E-box binding homeobox 2): ISO PMID:34334113 | treatment, ISO PMID:34334113

Identifier: DOID:9003292
Synonyms: cranial subdural hematoma; intracranial subdural hematomas; traumatic intracranial subdural hematoma
Parent terms: is a Subdural Hematoma
